# hydroxymethylbilane synthase activity

Organism: Homo sapiens
Source: Gene Ontology annotations
Aspect: molecular function
Evidence codes: EXP inferred from experiment; IBA biological aspect of ancestor; IDA direct assay; IEA electronic annotation; TAS traceable author statement

Catalysis of the reaction: H2O + 4 porphobilinogen = hydroxymethylbilane + 4 NH4.

Genes annotated directly (1):
- HMBS (hydroxymethylbilane synthase): enables, IDA PMID:18004775; IDA PMID:18936296; EXP PMID:19138865; TAS PMID:2025226; 4 more

Identifier: GO:0004418
Parent terms: is a transferase activity, transferring alkyl or aryl (other than methyl) groups
